Organism: Homo sapiens
Source: ChEA3 tissue library, ovary
Content: genes co-expressed with the factor in samples of this tissue

Co-expressed genes (300):
DBN1, SIRT4, KRT18P67, RPSAP45, RPL13AP6, RP11-96J15.1, HOXC12, RP4-604A21.1, RPL12P5, TPRX1P1, RP3-389A20.2, OR4Q2, VN1R20P, MRGBP, RP1-48J14.1, ACTN4P2, RP11-566K11.2, DECR2, RP11-312J18.3, HMGB1P35, TSEN2P1, RP11-822E23.4, AC092646.1, RPS3AP5, RP11-359I18.1,
SGCG, RP11-597A11.3, NOL3, PROP1, EXOSC3P2, RBMS1P1, TAS2R60, AC103564.6, COX6A2, CH507-210P18.3, PPP1R11P2, RP11-534L6.3, PIGV, RP1-34L19.1, FAM81A, RP5-892F13.2, GHSR, HS1BP3, AC026248.1, NDUFA9P1, RP11-101E5.7, LEUTX, EEF1A1P32, HSD3B7, FYRD1,
MTCYBP5, TP53TG3E, CCDC187, AC008850.3, BCL2L2, RP11-462H3.2, CTD-2132N18.3, RP11-144O23.22, TRAV21, RP11-613E4.5, SIGLEC22P, PRR7, RPS2P1, OSTF1P1, VDAC1P12, AC069513.1, CRIPTOP7, ENTPD4, BRD7P1, TP53TG3C, SOX5P1, OR8B7P, RP11-157G21.2, SPEM1, ZNF354A,
PMM1, SMARCE1P5, NAGLU, PTGES2, ATP5MC1P7, EGFL7, SLX9, SLC25A10, CYP4F35P, CALML5, SLC66A1, CPTP, OR5A2, EFNA4, AC073850.6, MTND5P16, WDR82P1, EIF4EP5, RP11-488L18.3, GU182352.1, CLEC3B, CCNJL, PSMC5, RP11-75L1.2, OR1H1P,
RP11-120K18.3, EIF4A1P1, UTP14A, ZNF787, TSR3, OR51B4, HSPBP1, MRPL41, LLNLF-176F2.1, DYNLL1P3, RP11-33I11.3, L34079.2, VIPR1, GS1-115G20.2, RP11-807E13.3, MRPS34, CYB561D2, KRT18P18, CDK15, RP11-493E3.1, SLC9A5, RP11-345K20.2, NICOL1, AURKAIP1, YY2,
BCAT2, TAS2R4, AC087499.7, ZNF764, TMEM223, DPP7, SPATA2, AKT1S1, SLFNL1, RUVBL2, ST6GALNAC4, SLC35B1, DCAF8, CFD, BORCS6, RABEPK, RAB1B, MTM1, CTU1, R3HDM4, PSMG4, ENTR1, CHLSN, USP17L17, TNPO1,
OVCA2, YIF1A, TSPO, ENDOG, AP2A2, RP11-514P8.7, PLEKHG3, RP1-228P16.7, RPL24P2, RPS2, MANEAL, RPL13P2, BOK, SEMA7A, TPM3P8, P2RY6, WDR18, SUMO1P4, MAP2K2, DNAH17, KRT8P48, AP1S1, PTPA, SSNA1, GLRX3P2,
CDK5R1, MACROD1, BNIP5, GADD45GIP1, GBGT1, RP4-539M6.19, PDCD2L, GNB1, COL27A1, TBPL2, RNF208, EMC8, SRM, AP2S1, TMEM109, RPS9, RP11-568J23.1, NT5C, PRX, C19orf73, UBTD1, RP11-364L4.1, ATG4C, GAL, KRT8P37,
ADM5, GFER, ATAD3A, OR4F13P, PPDPF, ADAM15, IGLV4-60, TSNAX, TMEM115, RPSAP5, AKR7A2, NAA10, PUSL1, GALK1, RRS1, POLDIP2, RPSAP15, G6PC3, PHB1, RP11-264F23.1, RP11-1166P10.1, NOP53, TUFM, ADRM1, DNLZ,
MTRF1LP2, NPDC1, BAX, LPAR6, ORAI1, MRPL23, CTC-484M2.1, RPS2P55, RPS24P8, ANKRD9, GINS4, TIMP4, SRP54-AS1, SMAD9, RPS2P7, CCNP, CLTB, SPATC1L, FBXW5, B3GAT3, B4GALT2, FAM131C, FFAR4, CLPP, NME2,
GRWD1, NLRP5, MZT2B, CLPSL2, TMEM161A, RHOD, MPG, NXPH3, STRA13, MTND2P29, RBM42, TUT1, NOC4L, TRBV7-2, FNDC10, AP000687.1, TP53I13, DONSON, EMD, REL, ZNF614, SNRPA, SMARCD2, ZNHIT2, LRFN4,
C1QBPP2, UBE2S, MRPS2, DCXR, RPSAP9, NME1, PERM1, KRT18P28, H2AX, RP11-613M10.9, NHP2, ALYREF, NCLN, MSX2, UBL4A, RPS15P5, NMB, PCYT1A, TOMM40, YDJC, RPSAP8, GJA4, MRPS12, SPATA2L, TMEM250

Transcription factor: ZNF524 (zinc finger protein 524)
